# KSHV inflammatory cytokine syndrome

Organism: Homo sapiens
Source: Enrichr library Rare Diseases AutoRIF ARCHS4 Predictions
Set type: genes associated with a disease
Resource: https://amp.pharm.mssm.edu/geneshot/

Genes (200):
CEBPB, MYO1F, FCGR2B, ACOD1, TICAM1, FFAR3, TYMP, MPEG1, SOD2, GRAMD1A, SIGLEC9, SMAP2, EMILIN2, TNIP1, CD274, HELZ2, VSIG4, EHD1, NFAM1, IFI30, TBXAS1, HLA-B, IRF5, CD163, CREG1,
LILRB3, MAN2B1, RNASE1, LILRA6, CXCL3, UNC93B1, SECTM1, AMPD3, STX11, SOCS1, RNF19B, CCR1, MAP2K3, TLR8, TOM1, ARRB2, C5AR1, SIRPA, IL1B, PLEKHO2, FCER1G, RHOG, WAS, MGAT1, IER3,
PRKCD, CD4, LGALS9, NFKB2, STXBP2, LILRB2, CCRL2, ADAM8, SLC43A2, ARAP1, RHBDF2, TLR2, AOAH, GPSM3, ADORA2A, IL4R, IRAK2, CD53, MYO9B, NFKBIE, HLA-A, CYTH1, IL10RA, SERPINB2, TNFAIP2,
AP5B1, NINJ1, TCIRG1, PILRA, STK40, TNIP3, MSC, PFKFB3, ICAM1, HLA-E, OGFR, FERMT3, GPR132, EFHD2, TRIM25, C1QA, KMO, PLCB2, NCF1, PPP1R18, PLEKHO1, ADGRE2, HCLS1, SQOR, MMP19,
CCR5, PSAP, FOLR2, RIN3, ADA2, ITGAX, LGMN, PLAUR, CTSS, NOD2, NCF1C, APOBR, GMIP, PTPN6, MOB3C, LITAF, TNFAIP8, LYN, NCF1B, RASSF5, TNFRSF1B, AQP9, SRC, IL27, IL1RN,
LRRC25, SIGLEC1, LILRB1, CYTH4, CD68, FLVCR2, TRAF1, SPHK1, PTAFR, FCGRT, ZC3H12A, C1QC, TAP1, ACP5, VAV1, METRNL, BCL3, FMNL1, HK3, SOCS3, ELF4, IFNGR2, OSCAR, GBP2, CD40,
RAB7B, LCP2, CTSB, STAT5A, CASP5, SLC15A3, LACTB, LILRB4, TNFRSF14, RELB, MMP9, NCF2, NCF4, CTSZ, MYO1G, PARP12, FTL, TYROBP, MX2, THEMIS2, NIPAL4, CSF1R, GPR84, GRN, ARHGAP30,
HCK, SBNO2, OASL, SLAMF7, SLC2A6, PIK3AP1, ELL, STAB1, CCL3L3, SPI1, DHX58, PIK3R5, CLEC4E, CYBA, NFKB1, TNF, VASP, C3AR1, FGR, LAPTM5, ACSL1, NPL, PIM3, CAPG, LILRB5
